Set: HP_FOCAL_COGNITIVE_SEIZURE_WITH_DEJA_VU_JAMAIS_VU
Species: Homo sapiens
Database: MSigDB 2026.2.Hs, Human Phenotype Ontology
Description: Focal cognitive seizure with deja vu/jamais vu. A focal cognitive seizure characterized by memory phenomena such as feelings of familiarity (deja vu) and unfamiliarity (jamais vu) as the initial semiological manifestation. [https://orcid.org/0000-0002-0736-9199, PMID:28276060]
Exact source: HP:0012004

Members (8):
- DEPDC5 (DEP domain containing 5, GATOR1 subcomplex subunit)
- MICAL1 (microtubule associated monooxygenase, calponin and LIM domain containing 1)
- NPRL3 (NPR3 like, GATOR1 complex subunit)
- LGI1 (leucine rich glioma inactivated 1)
- GAL (galanin and GMAP prepropeptide)
- RELN (reelin)
- SCN3A (sodium voltage-gated channel alpha subunit 3)
- NPRL2 (NPR2 like, GATOR1 complex subunit)
